Gene set: Galactosyltransferase Activity (GO:0008378)
Species: Homo sapiens
Database: Enrichr library GO Molecular Function 2026
Set type: genes annotated to a Gene Ontology molecular function
Resource: http://www.geneontology.org/

Genes (12):
A3GALT2, A4GALT, B3GALT6, B3GNT6, B4GALT1, B4GALT2, B4GALT3, B4GALT4, B4GALT5, B4GALT6, B4GALT7, UGT3A2
